BL8346 (KIAA1688)
Homo sapiens, Harmonizome dataset NURSA Protein Complexes

Set type: protein complex
Association: protein-protein complex associations by identification of protein in complex recovered using IP-MS
Measurement: protein complex by immuno-precipitation followed by mass spectrometry

Genes (134):
ZNF674 ZFP36L1 HSPA2 TOX4 TRIM21 TUBA1C PRKX INTS1 KDM1A TJAP1 NUCLEOLIN RPLP0 GSK3A CNOT11 DSP ASAP2 CAD RPS15A PCBP2 VIM MYG1 RPL31 DPF2 DNAH1 NAP1L1
EFNB1 NPM1 NARS1 CACUL1 ZNF687 FLG LMNA RAB11A LSM12 MYL12A SPATA7 EIF4A2 HSPA8 TRIP13 CPD ATP13A3 HSPA5 SLC32A1 SPATA22 TOP2B DMD RPS6KC1 MAPRE1 MYLK EEF1A1
GALE RPLP1 ZNF138 SMARCA4 MAPK11 TUBB2A TOP2A CCAR1 MTREX FHL3 RUVBL2 TSPYL2 MAPK14 TUBB SMARCC2 ATXN2 LYZ PUF60 DCD INTS4 BCL7C CCT8 ANKRD13D ACTG2 SMARCD1
MCRIP2 EEF1G GARRE1 SMARCB1 RPLP2 FLG2 PCBP1 HSP90AB1 ZMYND8 EEF1A2 SPTAN1 ARID1A PPP2R1A ACTL6A MYH11 RARS1 HNRNPU TUBA3E GAPDH HECTD3 ACTG1 SMARCC1 INTS6 HNRNPK NOX3
RFC4 MYH9 SLC3A1 SGO2 HELLS RPL7 RPL10A HSPA6 PABPC4 RPS18 HSPB1 SMARCE1 DENND4A ZNF592 PRPF31 TUBB6 ALDH7A1 MAPKAPK3 HSP90AA1 RBBP7 RFC3 MTA3 HSPA1B CCDC50 CLDN6
THEMIS TUBB4B TUBA4A RPS14 INTS11 FER NUMA1 PABPC3 CUL5
